Organism: Rattus norvegicus
Source: miEAA, GO Annotations indirect mature

microRNAs (3):
- rno-miR-342-3p
- rno-miR-150-5p
- rno-miR-290

microRNA set: negative regulation of leukocyte migration (GO:0002686)
